Organism: Mus musculus
Source: Alliance of Genome Resources disease annotations
Evidence codes: IEA electronic annotation

Associated genes (1):
- Pomk (protein-O-mannose kinase): implicated via orthology, IEA based on POMK (Hsa)

Disease: muscular dystrophy-dystroglycanopathy type C12
A muscular dystrophy-dystroglycanopathy characterized by limb-girdle congenital muscular dystrophy and cognitive impairment that has material basis in homozygous or compound heterozygous mutation in the POMK gene on chromosome 8p11.21.
Identifier: DOID:0112381
Synonyms: LGMD due to POMK deficiency; Limb-girdle muscular dystrophy due to POMK deficiency; MDDGC12; MUSCULAR DYSTROPHY-DYSTROGLYCANOPATHY (LIMB-GIRDLE), TYPE C, 12; MUSCULAR DYSTROPHY-DYSTROGLYCANOPATHY, LIMB-GIRDLE, POMK-RELATED
Parent terms: is a autosomal recessive limb-girdle muscular dystrophy; is a muscular dystrophy-dystroglycanopathy
